peripheral nervous system disease
Xenopus tropicalis, Alliance of Genome Resources disease annotations

A nervous system disease that affects the peripheral nervous system.

Identifier: DOID:574
Synonyms: peripheral nerve disease; peripheral nerve diseases; peripheral nervous system diseases; Peripheral Nervous System Disorders; PNS (peripheral nervous system) diseases; PNS Disease
Parent terms: is a nervous system disease
Child terms with annotated genes: autoimmune disease of peripheral nervous system (60); mitochondrial DNA depletion syndrome 6 (4); Harel-Yoon syndrome (1); leprosy (27); autonomic nervous system disease (39); mononeuropathy (145); peripheral nervous system neoplasm (69); polyneuropathy (61); neuritis (174); radiculopathy (2); nerve compression syndrome (4); neuropathy (1453); Inherited Peripheral Neuropathy (1); Amyloid Neuropathies (5); Congenital Pain Insensitivity (7); diabetic neuropathy (67)
Further genes annotated only to more specific terms: 1499
Evidence codes: IEA electronic annotation

Associated genes (80):
- adra2c (adrenoceptor alpha 2C): marker via orthology, IEA based on Adra2c (Rno)
- LOC105946938 (interleukin-1 beta-like): implicated via orthology, IEA based on Il1b (Rno)
- ctsz (cathepsin Z): marker via orthology, IEA based on Ctsz (Rno)
- nfatc1 (nuclear factor of activated T cells 1): marker via orthology, IEA based on Nfatc1 (Rno)
- drd1 (dopamine receptor D1): marker via orthology, IEA based on Drd1 (Rno)
- tnf (tumor necrosis factor): marker via orthology, IEA based on Tnf (Rno)
- polg (polymerase (DNA) gamma, catalytic subunit): implicated via orthology, IEA based on MIP1 (Sce)
- kdr (kinase insert domain receptor): marker via orthology, IEA based on Kdr (Rno)
- LOC100491214 (matrix metalloproteinase-18): marker via orthology, IEA based on Mmp3 (Rno)
- nos1 (nitric oxide synthase 1): implicated via orthology, IEA based on Nos1 (Rno)
- capn2 (calpain 2): marker via orthology, IEA based on Capn2 (Rno)
- hhip (hedgehog interacting protein): marker via orthology, IEA based on Hhip (Rno)
- chrna5 (cholinergic receptor nicotinic alpha 5 subunit): marker via orthology, IEA based on Chrna5 (Rno)
- erbb2 (erb-b2 receptor tyrosine kinase 2): implicated via orthology, IEA based on Erbb2 (Rno)
- ptgs2 (prostaglandin-endoperoxide synthase 2): marker via orthology, IEA based on PTGS2 (Hsa), Ptgs2 (Rno)
- il1b (interleukin 1 beta): implicated via orthology, IEA based on Il1b (Rno)
- il10ra (interleukin 10 receptor subunit alpha): implicated via orthology, IEA based on Il10ra (Rno)
- runx2 (RUNX family transcription factor 2): marker via orthology, IEA based on Runx2 (Rno)
- l1cam (L1 cell adhesion molecule): implicated via orthology, IEA based on L1cam (Rno)
- il10 (interleukin 10): implicated via orthology, IEA based on IL10 (Hsa), Il10 (Rno)
- nts (neurotensin): marker via orthology, IEA based on Nts (Rno)
- LOC116408899 (collagenase 3-like): marker via orthology, IEA based on Mmp7 (Rno)
- tgfb1 (transforming growth factor beta 1): marker via orthology, IEA based on Tgfb1 (Rno)
- ctss (cathepsin S): implicated via orthology, IEA based on Ctss (Rno)
- LOC100490385 (glutathione S-transferase P 1): implicated via orthology, IEA based on GSTP1 (Hsa)
- p2rx4 (purinergic receptor P2X, ligand gated ion channel, 4): marker via orthology, IEA based on P2rx4 (Rno)
- LOC101730710 (glutathione S-transferase P 1): implicated via orthology, IEA based on GSTP1 (Hsa)
- aqp9 (aquaporin 9): implicated via orthology, IEA based on Aqp9 (Rno)
- apoe (apolipoprotein E): marker via orthology, IEA based on Apoe (Rno) | implicated via orthology, IEA based on APOE (Hsa)
- artn (artemin): implicated via orthology, IEA based on Artn (Rno)
- LOC100491547 (matrix metalloproteinase-18): marker via orthology, IEA based on Mmp3 (Rno)
- shh (sonic hedgehog): marker via orthology, IEA based on Shh (Rno)
- LOC116408605 (interstitial collagenase-like): marker via orthology, IEA based on Mmp7 (Rno)
- hsp90aa1 (heat shock protein 90kDa alpha family class A member 1): marker via orthology, IEA based on Hsp90aa1 (Rno)
- pde4d (phosphodiesterase 4D): marker via orthology, IEA based on Pde4d (Rno)
- ank3 (ankyrin 3, node of Ranvier (ankyrin G)): marker via orthology, IEA based on Ank3 (Rno)
- LOC101731804 (collagenase 3-like): marker via orthology, IEA based on Mmp7 (Rno)
- pomc (proopiomelanocortin): implicated via orthology, IEA based on Pomc (Rno)
- tlr3 (toll like receptor 3): marker via orthology, IEA based on Tlr3 (Rno)
- gstt1 (glutathione S-transferase theta 1): implicated via orthology, IEA based on GSTT1 (Hsa)
- foxp3 (forkhead box P3): marker via orthology, IEA based on Foxp3 (Rno)
- LOC100496716 (interleukin-18): marker via orthology, IEA based on Il18 (Rno)
- nfatc4 (nuclear factor of activated T cells 4): marker via orthology, IEA based on Nfatc4 (Rno)
- dusp1 (dual specificity phosphatase 1): marker via orthology, IEA based on DUSP1 (Hsa)
- bdnf (brain-derived neurotrophic factor): marker via orthology, IEA based on Bdnf (Rno)
- apoa4 (apolipoprotein A4): marker via orthology, IEA based on Apoa4 (Rno)
- cfl1 (cofilin 1 (non-muscle)): marker via orthology, IEA based on Cfl1 (Rno)
- drd2 (dopamine receptor D2): marker via orthology, IEA based on Drd2 (Rno)
- dag1 (dystroglycan 1): marker via orthology, IEA based on Dag1 (Rno)
- ntrk2 (neurotrophic receptor tyrosine kinase 2): marker via orthology, IEA based on Ntrk2 (Rno)
- pde4b (phosphodiesterase 4B): implicated via orthology, IEA based on Pde4b (Rno)
- hspa5 (heat shock protein family A (Hsp70) member 5): marker via orthology, IEA based on Hspa5 (Rno)
- LOC116408897 (collagenase 3-like): marker via orthology, IEA based on Mmp7 (Rno)
- gch1 (GTP cyclohydrolase 1): implicated via orthology, IEA based on Gch1 (Rno)
- ngfr (nerve growth factor receptor): marker via orthology, IEA based on Ngfr (Rno)
- ttr (transthyretin): implicated via orthology, IEA based on TTR (Hsa)
- irf5 (interferon regulatory factor 5): marker via orthology, IEA based on Irf5 (Rno)
- sptbn4 (spectrin, beta, non-erythrocytic 4): implicated via orthology, IEA based on SPTBN4 (Hsa)
- src (SRC proto-oncogene, non-receptor tyrosine kinase): marker via orthology, IEA based on Src (Rno)
- il6 (interleukin 6): marker via orthology, IEA based on Il6 (Rno)
- serpinf1 (serpin peptidase inhibitor, clade F (alpha-2 antiplasmin, pigment epithelium derived factor), member 1): marker via orthology, IEA based on Serpinf1 (Rno)
- pde4a (phosphodiesterase 4A): marker via orthology, IEA based on Pde4a (Rno)
- kcnb1 (potassium channel, voltage gated Shab related subfamily B, member 1): marker via orthology, IEA based on Kcnb1 (Rno)
- LOC100489735 (matrix metalloproteinase-18): marker via orthology, IEA based on Mmp3 (Rno)
- gh2 (growth hormone 2): implicated via orthology, IEA based on GH1 (Hsa)
- LOC100493774 (myosin-10): implicated via orthology, IEA based on MYH14 (Hsa)
- ltc4s.2 (leukotriene C4 synthase, gene 2): marker via orthology, IEA based on Ltc4s (Rno)
- cblb (Cbl proto-oncogene B, E3 ubiquitin protein ligase): marker via orthology, IEA based on Cblb (Rno)
- il6r (interleukin 6 receptor): marker via orthology, IEA based on Il6r (Rno)
- adra2a (adrenoceptor alpha 2A): marker via orthology, IEA based on Adra2a (Rno)
- ltc4s (leukotriene C4 synthase, gene 1): marker via orthology, IEA based on Ltc4s (Rno)
- p2ry12 (purinergic receptor P2Y, G-protein coupled, 12): implicated via orthology, IEA based on P2ry12 (Rno)
- ngf (nerve growth factor): marker via orthology, IEA based on Ngf (Rno) | implicated via orthology, IEA based on NGF (Hsa), Ngf (Rno)
- trpa1 (transient receptor potential cation channel, subfamily A, member 1): marker via orthology, IEA based on Trpa1 (Rno)
- socs1 (suppressor of cytokine signaling 1): marker via orthology, IEA based on Socs1 (Rno)
- il18 (interleukin 18 gene 1): marker via orthology, IEA based on Il18 (Rno)
- mmp7 (matrix metallopeptidase 7): marker via orthology, IEA based on Mmp7 (Rno)
- htr7 (5-hydroxytryptamine (serotonin) receptor 7, adenylate cyclase-coupled): marker via orthology, IEA based on Htr7 (Rno)
- ptgs1 (prostaglandin-endoperoxide synthase 1): marker via orthology, IEA based on Ptgs1 (Rno)
- cbl (Cbl proto-oncogene, E3 ubiquitin protein ligase): marker via orthology, IEA based on Cbl (Rno)
